ZNF234 (zinc finger protein 234)
Homo sapiens, TransmiR v3, ChIP-seq

Level 1: binding at a predicted promoter (7):
hsa-mir-1302-10 hsa-mir-4793 hsa-mir-4485 hsa-mir-1302-3 hsa-mir-6859-2 hsa-mir-7-3 hsa-mir-12136

Level 2: binding at a promoter supported by high-throughput data (2):
hsa-mir-3680-1 hsa-mir-6859-3
